Organism: Canis lupus familiaris
Source: Gene Ontology annotations
Aspect: biological process
Evidence codes: IEA electronic annotation

Genes annotated directly (1):
- OTC (ornithine transcarbamylase): involved in, IEA

GO term: L-ornithine catabolic process
The chemical reactions and pathways resulting in the breakdown of L-ornithine.
Identifier: GO:0006593
Synonyms: ornithine breakdown; ornithine catabolism; ornithine degradation
Parent terms: is a ornithine metabolic process; is a amino acid catabolic process; is a non-proteinogenic amino acid catabolic process
